# Ints11 (integrator complex subunit 11)

Organism: Mus musculus
Source: TransmiR v3, ChIP-seq

Level 1: binding at a predicted promoter (10):
mmu-mir-101c, mmu-mir-12191, mmu-mir-12197, mmu-mir-30c-1, mmu-mir-30e, mmu-mir-5104b, mmu-mir-5119, mmu-mir-5627, mmu-mir-8107, mmu-mir-8114

Level 2: binding at a promoter supported by high-throughput data (23):
mmu-mir-101b, mmu-mir-103-2, mmu-mir-1191a, mmu-mir-191, mmu-mir-1934, mmu-mir-1942, mmu-mir-1957a, mmu-mir-207, mmu-mir-22, mmu-mir-3064, mmu-mir-33, mmu-mir-3535, mmu-mir-425, mmu-mir-5122, mmu-mir-6953, mmu-mir-6997, mmu-mir-7024, mmu-mir-7027, mmu-mir-7082, mmu-mir-7116, mmu-mir-7661, mmu-mir-7662, mmu-mir-7670
